TG(22:4(7Z,10Z,13Z,16Z)/18:3(9Z,12Z,15Z)/20:4(8Z,11Z,14Z,17Z))
Homo sapiens, Harmonizome dataset HMDB Metabolites of Enzymes

Link: http://www.hmdb.ca/metabolites/HMDB54851
Set type: metabolite
Association: protein-metabolite associations by manual literature curation
Measurement: association by literature curation

Genes (34):
APOA1 APOA4 APOA5 APOB APOC3 APOE CD36 CEL CES1 CETP CPT1A CPT1B CPT2 DGAT1 DGAT2 LIPA LIPC LIPE LIPF LIPG LPL MGLL MOGAT1 MOGAT2 MOGAT3
MTTP P4HB PLB1 PNLIP PNLIPRP1 PNLIPRP2 PNPLA3 PNPLA4 SLC27A1
